Organism: Sus scrofa
Source: Gene Ontology annotations
Aspect: molecular function
Evidence codes: IBA biological aspect of ancestor; IEA electronic annotation

Genes annotated directly (3):
- P2RX4 (purinergic receptor P2X 4): enables, IEA
- TRPM8 (transient receptor potential cation channel subfamily M member 8): enables, IBA
- TRPM2 (transient receptor potential cation channel subfamily M member 2): enables, IBA; IEA

Further genes annotated to more specific terms (19):
MCOLN2 MCOLN3 GRIN2A TRPA1 RYR3 GRIN2D BNIP1 RYR1 TPCN1 GRIN2B GRIK2 RYR2 ITPR3 ITPR2 TPCN2 MCOLN1 GRIK3 ITPR1 GRIN1

GO term: ligand-gated calcium channel activity
Enables the transmembrane transfer of a calcium ions by a channel that opens when a specific ligand has been bound by the channel complex or one of its constituent parts.
Identifier: GO:0099604
Parent terms: is a calcium channel activity; is a ligand-gated monoatomic cation channel activity
Child terms with annotated genes: intracellularly gated calcium channel activity (14); glutamate-gated calcium ion channel activity (6)
